# cyclin L-CDK11 complex

Organism: Bos taurus
Source: Gene Ontology annotations
Aspect: cellular component
Evidence codes: IEA electronic annotation

A protein complex consisting of cyclin L and cyclin-dependent kinase 11 (CDK11). Cyclins are characterized by periodicity in protein abundance throughout the cell cycle. Cyclin-dependent kinases represent a family of serine/threonine protein kinases that become active upon binding to a cyclin regulatory partner.

Genes annotated directly (2):
- CCNL1 (cyclin L1): part of, IEA
- CCNL2 (cyclin L2): part of, IEA

Identifier: GO:0180038
Synonyms: Cdk11-Cyclin L complex
Parent terms: is a cyclin-dependent protein kinase holoenzyme complex
